3b-Hydroxy-5-cholenoic acid
Homo sapiens, Harmonizome dataset HMDB Metabolites of Enzymes

Link: http://www.hmdb.ca/metabolites/HMDB00308
Set type: metabolite
Association: protein-metabolite associations by manual literature curation
Measurement: association by literature curation

Genes (9):
- ABCB11 (ATP binding cassette subfamily B member 11)
- ABCC3 (ATP binding cassette subfamily C member 3)
- FABP6 (fatty acid binding protein 6)
- SLC10A1 (solute carrier family 10 member 1)
- SLC10A2 (solute carrier family 10 member 2)
- SLCO1A2 (solute carrier organic anion transporter family member 1A2)
- SLCO1B1 (solute carrier organic anion transporter family member 1B1)
- SLCO1B3 (solute carrier organic anion transporter family member 1B3)
- SLCO4A1 (solute carrier organic anion transporter family member 4A1)
